# positive regulation of protein complex assembly

Organism: Mus musculus
Source: miEAA, miRPathDB GO Biological process mature

microRNAs (4):
mmu-miR-186-5p, mmu-miR-142a-5p, mmu-miR-1948-3p, mmu-miR-568
